HSC3 UPPER AERODIGESTIVE TRACT TenPx07
Homo sapiens, Enrichr library CCLE Proteomics 2020

Set type: proteins with high abundance in a cell line or tissue by mass spectrometry
Resource: https://portals.broadinstitute.org/ccle

Genes (209):
ABCB5, ACAN, AKAP4, ALOX5AP, ALPK2, ALS2CL, AMPD3, ANAPC5, AREG, ARG2, ASPHD2, ATAD1, ATMIN, ATP2A2, BRIX1, BTRC, C12orf43, C19orf53, C1orf174, C6orf141, CALHM2, CAPN13, CD274, CDK7, CHST7,
CLK4, CNTNAP3, CNTNAP3B, COA8, COL6A5, CORO1C, COX14, COX16, CRB3, CSGALNACT1, DAPK2, DDX24, DDX27, DDX47, DDX51, DDX56, DEAF1, DERL1, DHRS7, DICER1, DIMT1, DNA2, DNAJB11, DNAJC10, DNAJC14,
DNTTIP1, DOLK, DOLPP1, DUSP11, EBNA1BP2, EDRF1, ERAP1, ERCC2, ERCC3, ERGIC2, ERO1B, F3, FADS3, FAM171A2, FAM186A, FAM194C, FAT2, FPGS, FRYL, GHITM, GJB2, GLE1, GLRX5, GOLGA5, GPATCH3,
GRAMD1C, GRSF1, GTF2H3, GTF2H4, GTF2H5, H3-3A, HAUS5, HDHD5, HMGA1, HMGA2, HPX, HSPA5, HYCC1, ING3, INPP5E, ITGAM, KCTD8, KDM4D, KLHL5, KRT3, KTN1, LARP4B, LDB3, LEMD3, LRRC8A,
LRRC8C, MARVELD1, MATK, MED12L, METTL15, MICOS13, MMACHC, MNAT1, MPV17, MRPS16, MSTN, MTHFD2, MUC6, MUTYH, MYH3, MYO3B, NAT10, NDN, NFXL1, NOG, NOL6, NOTCH2NLA, NUP107, NUP214, NUP93,
OCIAD2, OGT, OXA1L, PAK1IP1, PAQR7, PDCD1LG2, PEX10, PGBD3, PHF3, PI4K2A, PISD, PIWIL2, PLEKHG3, PLEKHG5, PLSCR3, PLXNA4, PPAN, PRAG1, PRORP, PTPN21, PTPN3, RAB18, RAB1C, RAD1, RAP1A,
RBM34, RCL1, REXO4, RGS20, RMP64, RND3, RNF34, RNF5, ROMO1, RRAS2, RRP7A, RRP8, RSL1D1, S100A2, SCFD1, SDF2L1, SFSWAP, SGO2, SH3RF1, SIMC1, SLC25A23, SLC38A2, SLC3A2, SLC52A2, SMIM12,
SMIM13, STRN3, SYVN1, TCHH, TENT2, THRA, TICAM2, TMA16, TMED2, TMED9, TMEM120B, TMEM209, TMEM41B, TMX1, TNNT2, TOMM5, TOMM7, TOR4A, TRIM6-TRIM34, TSPYL1, TTC17, TTC3, UFSP2, VAPA, WDR24,
WRAP73, YARS2, YJU2B, YTHDC1, ZFP90, ZFPL1, ZNF331, ZNF644, ZNF70
